down PTP1B KO EGF vs basal MEF (Mouse) [18515860]
Mus musculus, Enrichr library SILAC Phosphoproteomics

Study: PMID:18515860
Set type: proteins whose phosphorylation changes after a perturbation
Resource: http://amp.pharm.mssm.edu/lib/keacommandline.jsp

Genes (27):
Arhgap12 Axl Bcar1 Cdk2 Dennd2b Epha2 Ephb3 Ephb4 Fgfr1 Git1 Kirrel1 Lpp Nedd9 Ophn1 Pdgfa Pdgfrb Pik3r3 Plcg1 Ptk2 Pxn Tns1 Rin1 Tgfb1i1 Tjp1 Tnk2
Tns2 Zdhhc8
